# Tetrahydrobiopterin deficiency

Organism: Homo sapiens
Source: Enrichr library Rare Diseases AutoRIF ARCHS4 Predictions
Set type: genes associated with a disease
Resource: https://amp.pharm.mssm.edu/geneshot/

Genes (200):
GBP7, C2orf72, C9, CYP8B1, AOX1, AGT, RNF128, TF, C8B, SEMA4G, AGXT2, PON1, AFM, SEPHS2, SLC28A1, BHMT2, C4BPA, MAT1A, PCSK6, UGT2B10, ACSM2A, CFB, APOH, C4A, SDS,
GJB1, RGN, F12, ABCB11, PRODH2, HNF4A, EHHADH, ALDH4A1, ITIH1, SLC2A2, TJP2, ALB, VTN, ARG1, C3, C4B, SEC16B, TMEM176A, KNG1, SERPINA1, MAOB, ACOX2, PIPOX, HRG, OTC,
ITIH4, CYP2C18, ITIH2, ASGR2, SAA4, CYP2C9, FTCD, APOC1, CFHR5, ANGPTL3, MTND4P20, FGA, HAO2, APCS, ENTPD5, AHSG, CFHR3, POR, CFHR2, PLG, ADH6, SERPINA5, ASL, CYP2D6, HPN,
ORM2, SMLR1, GYS2, PCK2, BAAT, GNMT, HSD17B6, TM4SF5, SHMT1, F5, HGD, NAT2, HPR, PLGLB2, C2, CFI, MST1, FGB, PROC, TMEM176B, TMT1A, HYAL1, F7, ADH1A, CYP2E1,
CYP27A1, C3P1, GC, CYP4F2, UGT2B7, PC, SLC38A3, HAO1, TMPRSS6, APOF, SERPINA4, SELENOP, SLC39A14, CPB2, ARHGEF10L, OGDHL, FGL1, BHMT, TDO2, F9, ITIH3, HGFAC, RBP4, EPHX1, MLXIPL,
ABCG5, ACSM2B, FMO3, CYP4A11, LDHD, PAH, SERPINA7, SLCO1B1, TFR2, ASGR1, ACOT12, F2, ORM1, ABCC6, AGFG2, RP4-608O15.3, ABCC2, SERPINC1, NR1I2, PCYT2, MTARC2, F10, SERPINA11, SLC10A1, ANG,
CERS2, F13B, C8A, ACSM5, MBL2, HPD, SLC25A47, GLYCTK, SLC22A7, CYP2A6, PCK1, GLUD1, C5, INHBC, FGG, AKR1C4, APOC2, AMBP, GPT, G6PC1, SERPINA10, UGT2B4, MST1P2, HP, NR1H4,
A1CF, CFHR4, UROC1, APOA5, FMO5, CYP2C8, CYP4A22, SERPINF2, ABCB4, APOA2, SERPIND1, HPX, ABCG8, ADH4, SLC22A1, AGXT, F11, DPYS, ADH1C, APOC3, RP5-966M1.6, GCKR, UGT1A4, APOC4-APOC2, C6
